Metabolism of Angiotensinogen to Angiotensins
Rattus norvegicus, Reactome, Enrichment Map gene sets

Identifier: 10186109
Note: members projected from human orthologs

Genes (15):
Agt, Ace, Cpb2, Atp6ap2, Enpep, Ctsd, Mme, Ace2, Cma1, Ctsz, Ren, Ctsg, Cpb1, Ces1d, Cpa3
